Organism: Rattus norvegicus
Source: miEAA, miRWalk GO mature

microRNAs (2):
rno-miR-290, rno-miR-1-3p

microRNA set: GO0005769 early endosome
